MICB (Homo sapiens): relations recorded in curated interaction databases

MICB interacts with ABHD17B (BioGRID) [PMID 33961781]; ANKRD2 (BioGRID) [PMID 33961781]; APOE (BioGRID) [PMID 33961781]; ARHGEF10 (BioGRID) [PMID 33961781]; ARL17A (BioGRID) [PMID 33961781]; ARL17B (BioGRID) [PMID 33961781]; ARMC6 (BioGRID) [PMID 33961781]; BMP2K (IntAct/BioGRID) [PMID 30833792]; BMPR1A (BioGRID) [PMID 33961781]; CDC6 (BioGRID) [PMID 33961781]; CHPT1 (BioGRID) [PMID 33961781]; CLEC4A (BioGRID) [PMID 33961781]; CLTA (IntAct/BioGRID) [PMID 30833792]; CLU (BioGRID) [PMID 33961781]; COX6A1 (BioGRID) [PMID 33961781]; DHRS9 (BioGRID) [PMID 33961781]; DNAH14 (BioGRID) [PMID 33961781]; EGFR (BioGRID) [PMID 28065597]; ELAVL1 (BioGRID) [PMID 19322201]; FAM3C (BioGRID) [PMID 33961781]; FAU (IntAct/BioGRID) [PMID 30833792]; GAL (BioGRID) [PMID 33961781]; GDF3 (BioGRID) [PMID 33961781]; GINM1 (BioGRID) [PMID 33961781]; GJA1 (BioGRID) [PMID 33961781].
MICB interacts with GPD1L (BioGRID) [PMID 33961781]; GUF1 (BioGRID) [PMID 33961781]; HCST (HPRD) [PMID 11239445]; HDHD3 (BioGRID) [PMID 33961781]; IL1R2 (BioGRID) [PMID 33961781]; ITGB8 (BioGRID) [PMID 33961781]; KLRC4 (HPRD) [PMID 12133964]; KLRK1 (HPRD) [PMID 11239445, 12902493]; MANF (BioGRID) [PMID 33961781]; MCM10 (BioGRID) [PMID 33961781]; MICA (BioGRID) [PMID 33961781]; MTX1 (BioGRID) [PMID 33961781]; MYL9 (IntAct/BioGRID) [PMID 30833792]; MYO1E (IntAct/BioGRID) [PMID 30833792]; NR2F1 (BioGRID) [PMID 33961781]; NR2F2 (BioGRID) [PMID 33961781]; NUBP2 (BioGRID) [PMID 33961781]; OCLN (BioGRID) [PMID 33961781]; PEX16 (BioGRID) [PMID 33961781]; PLD6 (BioGRID) [PMID 33961781, 35007762]; PPT1 (BioGRID) [PMID 33961781]; PVR (BioGRID) [PMID 33961781]; RAET1G (IntAct) [PMID 19658097]; RAET1L (IntAct) [PMID 19658097]; RELT (BioGRID) [PMID 33961781].
MICB interacts with RPL36A (BioGRID) [PMID 30833792]; RPL36AL (IntAct) [PMID 30833792]; RPL37A (IntAct/BioGRID) [PMID 30833792]; RYK (BioGRID) [PMID 33961781]; SERBP1 (IntAct/BioGRID) [PMID 30833792]; SFXN5 (BioGRID) [PMID 33961781]; SLC25A22 (BioGRID) [PMID 33961781]; SLC25A29 (BioGRID) [PMID 33961781]; SLC25A30 (BioGRID) [PMID 33961781]; TMEM184B (BioGRID) [PMID 33961781]; TNFRSF10B (BioGRID) [PMID 33961781]; TNFSF8 (BioGRID) [PMID 33961781]; TRIM25 (BioGRID) [PMID 29117863]; TRUB2 (BioGRID) [PMID 33961781]; TUBB2A (BioGRID) [PMID 33961781]; TUBB2B (BioGRID) [PMID 33961781]; TUBB6 (BioGRID) [PMID 33961781]; UBR3 (BioGRID) [PMID 33961781]; ULBP2 (IntAct) [PMID 19424970]; VAMP5 (BioGRID) [PMID 33961781]; VSIG4 (BioGRID) [PMID 33961781]; ZCCHC8 (BioGRID) [PMID 22939629].
MICB is in a complex with HCST (CORUM) [PMID 11239445]; KLRK1 (CORUM) [PMID 11239445].